CLP1
Homo sapiens, miEAA, NPInter mature

microRNAs (14):
- hsa-miR-877-3p
- hsa-miR-4257
- hsa-miR-132-3p
- hsa-miR-554
- hsa-miR-659-3p
- hsa-miR-935
- hsa-miR-1303
- hsa-miR-212-3p
- hsa-miR-218-1-3p
- hsa-miR-4458
- hsa-miR-4500
- hsa-miR-663b
- hsa-miR-409-3p
- hsa-miR-98-5p
